Organism: Homo sapiens
Source: miEAA, miRPathDB GO Molecular function mature

microRNAs (2):
hsa-miR-1268a, hsa-miR-1268b

microRNA set: protein transmembrane transporter activity
